Organism: Homo sapiens
Source: Harmonizome dataset Pathway Commons Protein-Protein Interactions
Set type: interacting protein
Association: protein-protein associations from low-throughput or high-throughput protein-protein interaction data
Measurement: association by data aggregation

Genes (7):
CDH2, LNX1, CDH1, ERBIN, TJP1, CDH15, UBC

Gene set: ARVCF
armadillo repeat gene deleted in velocardiofacial syndrome. Armadillo Repeat gene deleted in Velo-Cardio-Facial syndrome (ARVCF) is a member of the catenin family. This family plays an important role in the formation of adherens junction complexes, which are thought to facilitate communication between the inside and outside environments of a cell. The ARVCF gene was isolated in the search for the genetic defect responsible for the autosomal dominant Velo-Cardio-Facial syndrome (VCFS), a relatively common human disorder with phenotypic features including cleft palate, conotruncal heart defects and facial dysmorphology. The ARVCF gene encodes a protein containing two motifs, a coiled coil domain in the N-terminus and a 10 armadillo repeat sequence in the midregion. Since these sequences can facilitate protein-protein interactions ARVCF is thought to function in a protein complex. In addition, ARVCF contains a predicted nuclear-targeting sequence suggesting that it may have a function as a nuclear protein. [provided by RefSeq, Jun 2010] (NCBI Entrez Gene Database, 421)
Link: http://www.ncbi.nlm.nih.gov/gene/421
